microRNA set: Mcl1
Species: Mus musculus
Database: miEAA, NPInter mature

microRNAs (26):
mmu-miR-448-3p, mmu-miR-153-3p, mmu-miR-320-3p, mmu-miR-467f, mmu-miR-455-3p, mmu-miR-6240, mmu-miR-669i, mmu-miR-484, mmu-miR-199a-3p, mmu-miR-1962, mmu-miR-188-3p, mmu-miR-23a-3p, mmu-miR-23b-3p, mmu-miR-485-3p, mmu-miR-293-3p, mmu-miR-1905, mmu-miR-1191a, mmu-miR-669j, mmu-miR-199b-3p, mmu-miR-290a-3p, mmu-miR-760-3p, mmu-miR-127-3p, mmu-miR-1193-3p, mmu-miR-669f-3p, mmu-miR-22-3p,
mmu-miR-875-3p
